microRNA set: HIST1H3B
Species: Homo sapiens
Database: miEAA, miRTarBase mature

microRNAs (52):
- hsa-let-7b-5p
- hsa-miR-1-3p
- hsa-miR-1276
- hsa-miR-1277-5p
- hsa-miR-1293
- hsa-miR-144-3p
- hsa-miR-146a-3p
- hsa-miR-190a-3p
- hsa-miR-193b-3p
- hsa-miR-208a-3p
- hsa-miR-208b-3p
- hsa-miR-23a-3p
- hsa-miR-320a-3p
- hsa-miR-330-3p
- hsa-miR-34a-5p
- hsa-miR-363-5p
- hsa-miR-3658
- hsa-miR-369-3p
- hsa-miR-374a-5p
- hsa-miR-374b-5p
- hsa-miR-3909
- hsa-miR-3940-5p
- hsa-miR-410-3p
- hsa-miR-4432
- hsa-miR-4483
- hsa-miR-4499
- hsa-miR-4502
- hsa-miR-4507
- hsa-miR-4712-3p
- hsa-miR-4766-5p
- hsa-miR-499a-5p
- hsa-miR-5011-5p
- hsa-miR-539-5p
- hsa-miR-5692b
- hsa-miR-5692c
- hsa-miR-5693
- hsa-miR-629-5p
- hsa-miR-652-3p
- hsa-miR-6745
- hsa-miR-6748-5p
- hsa-miR-6756-5p
- hsa-miR-6766-5p
- hsa-miR-6783-5p
- hsa-miR-6822-3p
- hsa-miR-6824-5p
- hsa-miR-6839-3p
- hsa-miR-760
- hsa-miR-7856-5p
- hsa-miR-8057
- hsa-miR-8087
- hsa-miR-877-5p
- hsa-miR-93-5p
